Transcription factor: ZNF396 (zinc finger protein 396)
Species: Homo sapiens
Database: TransmiR v3, ChIP-seq

Level 1: binding at a predicted promoter (4):
hsa-mir-7-3, hsa-mir-12136, hsa-mir-10396a, hsa-mir-3648-2
